abnormal sarcomere morphology
Rattus norvegicus, Rat Genome Database, Mammalian Phenotype annotations

any structural anomaly in the segment of a myofibril between two Z lines comprised of multi-protein complexes composed of three different filament systems; these systems work together to contract and relax muscle

Identifier: MP:0004090
Parent terms: is a abnormal muscle fiber morphology; is a abnormal intracellular organelle morphology

Genes whose perturbation gives this phenotype (1):
- Myh7b (myosin heavy chain 7B): PMID:32207065
